Phenotype: abolished protein phosphorylation during cellular response to osmotic stress
Species: Schizosaccharomyces pombe
Database: PomBase single-locus phenotype annotations
Description: A cellular process phenotype observed in the vegetative growth phase of the life cycle in which the phosphorylation of one or more specific proteins, or of specific protein sites, does not occur during a cellular response to osmotic stress.
Identifier: FYPO:0002289
Synonyms: abolished protein phosphorylation during cellular response to osmotic stress during vegetative growth; protein phosphorylation abolished during cellular response to osmotic stress
Parent terms: is a abolished protein phosphorylation during vegetative growth

Genes whose perturbation gives this phenotype (5):
- cdr1 (serine/threonine protein kinase (NIM1 family) Cdr1/Nim1): cdr1-K41A (amino_acid_mutation, Not assayed or wild type, Western blot assay) PMID:28924043
- pyp1 (protein tyrosine phosphatase Pyp1): pyp1+ (wild_type, Overexpression, Western blot assay) PMID:7657164
- ssp1 (calcium/calmodulin-dependent (CaMKK) protein kinase Ssp1): ssp1delta (deletion, Western blot assay) PMID:28515144
- wat1 (TOR complex subunit Wat1): wat1-17 (amino_acid_mutation, Not assayed or wild type, gel electrophoresis) PMID:29699848; pop3-S116A (amino_acid_mutation, Not assayed or wild type, gel electrophoresis) PMID:29699848
- wis1 (mitogen-activated protein kinase kinase Wis1): wis1delta (deletion, Western blot assay) PMID:9585506; wis1delta (deletion, Western blot assay) PMID:7657164; wis1delta (deletion, Western blot assay) PMID:9614178; 2 more
